Organism: Homo sapiens
Source: Enrichr library DisGeNET
Set type: genes associated with a disease
Resource: https://www.disgenet.org

Genes (24):
- APOA1 (apolipoprotein A1)
- APOE (apolipoprotein E)
- BCC2 (Basal cell carcinoma, susceptibility to, 2)
- BCL2 (BCL2 apoptosis regulator)
- CD44 (CD44 molecule (IN blood group))
- CDKN1A (cyclin dependent kinase inhibitor 1A)
- COL17A1 (collagen type XVII alpha 1 chain)
- DSG3 (desmoglein 3)
- EGF (epidermal growth factor)
- FGFR3 (fibroblast growth factor receptor 3)
- FHIT (fragile histidine triad diadenosine triphosphatase)
- KRT10 (keratin 10)
- MMP10 (matrix metallopeptidase 10)
- MMP12 (matrix metallopeptidase 12)
- MMP13 (matrix metallopeptidase 13)
- MMP7 (matrix metallopeptidase 7)
- NOTCH1 (notch receptor 1)
- PCNA (proliferating cell nuclear antigen)
- PTTG1 (PTTG1 regulator of sister chromatid separation, securin)
- RMDN3 (regulator of microtubule dynamics 3)
- S100A4 (S100 calcium binding protein A4)
- SLC12A9 (solute carrier family 12 member 9)
- TGFBR2 (transforming growth factor beta receptor 2)
- TP53 (tumor protein p53)

Gene list: Perianal Squamous Intraepithelial Neoplasia
